CBFB
Homo sapiens, miEAA, miRTarBase mature

microRNAs (28):
- hsa-miR-570-5p
- hsa-miR-100-3p
- hsa-miR-624-3p
- hsa-miR-548aj-3p
- hsa-miR-155-5p
- hsa-miR-548ah-3p
- hsa-miR-615-3p
- hsa-miR-125b-5p
- hsa-miR-548ba
- hsa-miR-548ai
- hsa-miR-365b-3p
- hsa-miR-548aq-3p
- hsa-miR-4327
- hsa-miR-5582-3p
- hsa-miR-448
- hsa-miR-548ae-3p
- hsa-miR-145-5p
- hsa-miR-365a-3p
- hsa-let-7b-5p
- hsa-miR-548ag
- hsa-miR-548j-3p
- hsa-miR-30a-5p
- hsa-miR-153-3p
- hsa-miR-5692a
- hsa-miR-92a-3p
- hsa-miR-548x-3p
- hsa-miR-548am-3p
- hsa-miR-130b-3p
